# Hyposmia-nasal and ocular hypoplasia-hypogonadotropic hypogonadism syndrome ORPHA:2250

Organism: Homo sapiens
Source: Enrichr library Orphanet Augmented 2021
Set type: genes associated with a disease
Resource: http://www.orphadata.org/

Genes (101):
ACAP2, AGTPBP1, ANKRD44, APAF1, ARID4B, ATAD2B, ATM, ATP11B, ATXN7, BACH1, BOD1L1, BRWD3, BTAF1, CENPC, CEP120, CEP192, CEP350, CEP85L, CHD1, CLEC2D, CNOT6L, CNTRL, CREB1, CRLF3, DCP2,
DDX6, DYRK1A, ELF2, EPB41, EPC1, FAM76B, FOXN2, FRYL, GVINP1, HELB, HYCC2, INO80D, ITK, ITSN2, JMJD1C, KAT6A, KDM5A, MAP3K1, MAP3K2, MCM9, MIER1, MORC3, MSL2, NIN, NIPBL,
NPAT, OSBPL8, PAN3, PAPOLG, PCF11, PDE7A, PHC3, PHF3, PHIP, PIKFYVE, PPP4R3A, RAPGEF6, RASA2, RC3H1, RESF1, RICTOR, RNF169, ROCK1, RSBN1, RSBN1L, SCAF11, SCLT1, SENP6, SENP7, SETX,
SF3B1, SLFN12L, SMCHD1, SMG1, SNRK, SP3, SP4, SPG11, SSH2, STK17B, STK4, TRAPPC8, TUT7, UBR2, USP15, USP34, VCPIP1, VPS13C, WASHC4, XRN1, ZBTB11, ZBTB37, ZNF101, ZNF107, ZNF292,
ZNF800
